Organism: Mus musculus
Source: Gene Ontology annotations
Aspect: biological process
Evidence codes: IBA biological aspect of ancestor; IEA electronic annotation; IGI genetic interaction; IMP mutant phenotype; ISO sequence orthology

Genes annotated directly (8):
- Ank2 (ankyrin 2, brain): acts upstream of or within, IMP (occurs in cardiac muscle cell; occurs in heart ventricle) PMID:20610380 | involved in, IMP (occurs in cardiac muscle cell; occurs in cardiac ventricle) PMID:16292983
- Atp2a2 (ATPase, Ca++ transporting, cardiac muscle, slow twitch 2): acts upstream of or within, IMP PMID:22355118
- Bin1 (bridging integrator 1): involved in, IMP (occurs in cardiac muscle cell) PMID:24836577; ISO
- Csrp3 (cysteine and glycine-rich protein 3): acts upstream of or within, IGI with Sypl2 PMID:28706255
- Dysf (dysferlin): acts upstream of or within, IGI with Myof PMID:24177035; IMP PMID:24302765 | involved in, IBA; IEA
- Fer1l5 (fer-1 like family member 5): involved in, IBA
- Myof (myoferlin): acts upstream of or within, IGI with Dysf PMID:24177035 | involved in, IBA; IEA
- Sypl2 (synaptophysin like 2): acts upstream of or within, IGI with Csrp3 PMID:28706255

GO term: T-tubule organization
A process that is carried out at the cellular level that results in the assembly, arrangement of constituent parts, or disassembly of the T-tubule. A T-tubule is an invagination of the plasma membrane of a muscle cell that extends inward from the cell surface around each myofibril.
Identifier: GO:0033292
Synonyms: T-tubule organisation; transverse tubule organization
Parent terms: is a membrane organization; part of plasma membrane organization; part of muscle cell development
